# GATA3 (GATA binding protein 3) (part 4 of 8)

Organism: Homo sapiens
Source: UniBind robust binding sites
Method: ChIP-seq peaks with a well-placed motif match, within 1000 bases of a transcription start site; from most of the collection's experiments

Genes with a site, most supported first, continued:
CFAP410, AP001062.2, ENSG00000289857, DUXAP8, ATP6V1E1, TUBA8, CLTCL1, ZNF74, YPEL1, ENSG00000289564, AC245060.5, ENSG00000286129, SPECC1L, SPECC1L-ADORA2A, ENSG00000231933, RNA5SP495, TPST2, Z95115.2, CASTOR1, ENSG00000249590, EIF4ENIF1, AL096701.4, FBXO7, ENSG00000280356, C1QTNF6,
CBY1, FAM227A, JOSD1, GTPBP1, GRAP2, MIR4766, RANGAP1, PMM1, SNU13, AL021878.2, LOC101927344, RRP7A, NUP50, ENSG00000182257, ENSG00000241990, AL121672.3, GRAMD4, ZBED4, AC018814.1, THUMPD3-AS1, BRK1, TSEN2, NR2C2, HACL1, AC090948.1,
SLC4A7, LOC101927995, KRT18P15, CCR4, CRTAP, UBP1, AC126118.1, RPL7AP83, NKTR, ACKR2, AC099329.2, ENSG00000290317, LZTFL1, CCRL2, CCR5AS, ELP6, NCKIPSD, NICN1, ENSG00000283189, DAG1, RBM5, CACNA2D2, HEMK1, POC1A, UQCC5,
RFT1, TKT, SELENOK, ENSG00000289063, DNASE1L3, ENSG00000241101, PRICKLE2-AS3, ADAMTS9-AS2, MAGI1-AS1, CCDC137P1, ENSG00000277746, C3orf38, ARL6, OR5H14, OR5H4P, AC117473.1, OR5H7P, ENSG00000239445, AC091212.1, LNP1, MYH15, CIP2A, DIMT1P1, CD96, LOC105374042,
ENSG00000242770, RMP64, NEPRO-AS1, TIGIT, ENSG00000288896, RPL10P7, HGD, EAF2, IQCB1, CSTA, SEC22A, SLC41A3, TXNRD3, LOC124900558, TMCC1, LOC100420298, ACAD11, TMEM108, ENSG00000249820, FAM76AP1, ANAPC13, CEP63, ENSG00000288700, PCCB, ENSG00000249540,
RASA2-IT1, DIPK2A, AC092925.1, ENSG00000243347, CPB1, AC108751.4, TSC22D2, ENSG00000290079, AC078788.2, SLC33A1, ENSG00000284952, LOC105374174, AC104472.5, TIPARP, RNA5SP146, AC092944.1, SHOX2, TRIM59, ARL14, NMD3, PHC3, ENSG00000224611, RPL8P4, TBL1XR1, KCNMB3,
AC092939.1, EIF3EP4, KLHL24, EEF1A1P8, MAGEF1, LOC107986163, VPS8, LIPH, DNAJB11, TBCCD1, ENSG00000226652, LOC124906319, LINC01972, LINC01968, ACAP2, FBXO45, WDR53, ENSG00000272989, ABCA11P, UVSSA, ZFYVE28, NSG1, LINC02481, CFAP184-OT1, ACOX3,
RNA5SP155, HS3ST1, BOD1L1, MIR5091, ZEB2P1, PACRGL, RPL31P25, ENSG00000249453, ENSG00000289201, RBPJ, ENSG00000250038, DTHD1, LINC01258, TLR6, RNU7-11P, SMIM14, SMIM14-DT, RPL37P14, COX7B2, NIPAL1, CNGA1, FRYL, LNX1-AS2, AC110792.3, ENSG00000249727,
LINC02358, NMU, CEP135, EXOC1-AS1, SPMAP2L, HOPX, IGFBP7, ENSG00000162840, ENSG00000289942, FDCSP, RUFY3, NUP54, ENSG00000286074, CCNI, ENSG00000289496, LOC101928893, HIGD1AP13, ENSG00000248408, RASGEF1B, RNU6-469P, RNU6-1298P, ENSG00000249049, AC093810.1, H2AZ1, ENSG00000245322,
PPP3CA, PPP3CA-DT, CXXC4-AS1, TET2, DKK2-AS2, ENSG00000250485, ENSG00000249519, ENSG00000250500, CAMK2D, SYNPO2, TNIP3, BLTP1, BBS12, LINC02511, CLGN, TBC1D9-AS1, LINC02276, USP38, AC106871.1, RN7SKP235, OTUD4, SLC10A7, MIR548G, AC097375.4, TMEM154,
ENSG00000287642, MND1, RNU6-284P, MSMO1, PALLD, ENSG00000289249, HPF1, ENSG00000198948, ENSG00000289179, FBXO8, CEP44, NEIL3, ENSG00000283355, MIR4455, ENSG00000213332, IRX4, ENSG00000249116, LOC105374625, ENSG00000285689, ENSG00000280017, ENSG00000250247, LOC124900197, RPL36AP21, PURPL, AC022447.2,
RPL9P17, AC008766.1, AC034223.2, LOC124900957, AC025754.1, FYB1, RPL37, CARD6, C7, RIMOC1, HMGCS1, C5orf34, AC114956.1, ISL1, ISL1-DT, ENSG00000279470, ENSG00000287367, MIR5687, PSMC1P4, SETD9, ACTBL2, ENSG00000250961, LOC101928505, DEPDC1B, ENSG00000287434,
KIF2A, ENSG00000288643, ENSG00000241991, ENSG00000248288, TRIM23, TRAPPC13, SHLD3, ENSG00000269961, RNU6-724P, ENSG00000288883, LINC01331, WDR41, SCAMP1, ARSB, AC027338.2, MIR3660, MCTP1, ARSK, SKIC3, RHOBTB3, SLCO4C1, MACIR, NUDT12, FER, ENSG00000202512,
SLC25A46, YTHDC2, ARL14EPL, ENSG00000249950, LMNB1, LMNB1-DT, AC011416.3, CTXN3, ENSG00000290020, ACSL6, IL3, CSF2, MIR3936, ENSG00000197536, ENSG00000283782, IL13, WSPAR, VDAC1, AC008608.2, SKP1, ENSG00000250159, PKD2L2, KDM3B, EGR1, SPATA24,
STING1, IGIP, ENSG00000254363, SRA1, IK, NDUFA2, MIR3655, VTRNA1-1, ENSG00000292256, VTRNA1-2, PCDHB3, TAF7, ENSG00000288095, ENSG00000289478, ARHGAP26, TCERG1, MIR584, SH3TC2, SH3TC2-DT, GRPEL2, ENSG00000285736, ENSG00000275871, CD74, DCTN4, MFAP3,
FAM114A2, FAXDC2, FABP6, MIR3142HG, AC011369.1, UBTD2, LOC105377727, ENSG00000270839, RAB24, PRELID1, MGAT4B, LOC102725231, AC008443.9, DUSP22, AL392183.1, NQO2-AS1, RIOK1, CAGE1, SNRNP48, TXNDC5, LOC105374910, AL138885.2, AL138885.3, ADTRP, RNF182,
ENSG00000285639, ENSG00000289958, JARID2, GMPR, SUMO2P13, LNC-LBCS, AL022726.1, E2F3, ENSG00000289981, ENSG00000288851, H1-2, H1-4, ENSG00000290055, BTN1A1P1, LINC00240, GUSBP2, ZNF184, AL021918.5, H4C11, H4C13, ZSCAN26, ENSG00000276302, LINC00533, ENSG00000237775, ENSG00000288587,
AIF1, CSNK2B, GPANK1, PRRT1, PPT2, PPT2-EGFL8, BRD2, ENSG00000272374, PPARD, DPRXP2, KCTD20, PXT1, CPNE5, C6orf89, AL122034.1, CMTR1, TOMM6, DLK2, YIPF3, POLR1C, EXOSC8P1, LOC124901321, CDC5L, ENSG00000237530, SUPT3H,
RBM22P4, ENSG00000236164, ENSG00000164393, C6orf141, TFAP2B, LOC124900230, ENSG00000216775, TMEM14A, COL21A1, KIAA1586, ZNF451, ENSG00000216687, ADGRB3, LMBRD1, FAM135A, AL136164.1, MIR30A, KHDC1-AS1, ENSG00000243501, COL12A1, COX7A2, SH3BGRL2, ENSG00000235357, RNA5SP210, TENT5A,
ENSG00000219702, IBTK, DOP1A, ENSG00000216439, ENSG00000213204, CFAP206, RNGTT, ENSG00000289931, ENSG00000280277, AL138731.1, UFL1, ENSG00000233797, PREP, ENSG00000289020, CD24, RPS24P12, PDSS2, SCML4, CD164, AL359711.2, FYN-DT, RNA5SP213, SLC35F1, ENSG00000218180, LOC124901391,
TRMT11, CENPW, RNF146, ENSG00000219302, STX7, TAAR2, RPS12, SNORD101, TARID, ENSG00000236703, AL023693.1, LOC101928373, LINC01625, ADGRG6, LRP11-AS1, RAET1L, SSR1P1, AL080276.2, RGS17, IPCEF1, ENSG00000205625, RSPH3, TAGAP-AS1, LPAL2, PACRG-AS1,
ENSG00000112541, HNRNPA1P49, UNC93A, ENSG00000261039, AL354892.2, PSMB1, ENSG00000287883, AC093627.3, ELFN1-AS1, NUDT1, MRM2, ENSG00000286192, LFNG, ENSG00000288792, FBXL18, AC004895.1, LOC107986763, ENSG00000233108, COXFA4, AC007029.1, ENSG00000271253, ENSG00000287799, AHR, LOC101927609, HDAC9,
POLR1F, AC004543.1, ENSG00000231525, ABCB5, ENSG00000290069, SNHG26, OSBPL3, HNRNPA2B1, SNX10, TAX1BP1, SCRN1, MTURN, AC007036.2, FLJ20712, RNU6-438P, SEPTIN7-DT, ELMO1, EPDR1, TRGV11, TRGV10, ENSG00000289366, ENSG00000231916, CDK13, ENSG00000259826, GLI3,
ENSG00000290065, STK17A, MRPS24, RNA5SP230, TMED4, AC004854.2, COBL, SUMF2, PHKG1, ZNF680, ZNF273, ENSG00000291153, PMS2P4, POM121, AC211476.2, POR, MIR4651, SSC4D, RNA5SP234, RNU6-849P, AC003988.1, SEMA3C, GRM3, DMTF1, ABCB1,
AC002456.1, AC079760.1, TMBIM7P, SAMD9L, CALCR, LMTK2, TMEM130, ENSG00000228335, ZNF394, ZKSCAN5, ZNF655, ENSG00000272647, CYP3A4, MIR4658, ENSG00000239486, FBXL13, ARMC10, ENSG00000242154, LINC02577, PIK3CG, ENSG00000279043, ENSG00000230192, IFRD1, LOC128031837, ENSG00000288640,
TMEM168, MDFIC, TFEC, CAV1, MET, CAPZA2, ING3, NDUFA5, WASL, WASL-DT, GPR37, AC000123.1, ENSG00000279265, ENSG00000280347, ENSG00000289434, IMPDH1, METTL2B, STRIP2, TMEM209, AC007938.3, ENSG00000229858, H4P1, MKLN1-AS, AKR1B15, CREB3L2,
EPHA1-AS1, TCAF1, ENSG00000270729, OR2Q1P, ENSG00000290816, C7orf33, EZH2, AC073140.2, ENSG00000286171, RNY3, ZNF398, ENSG00000244560, GIMAP6, EIF2AP3, AC006017.1, LOC389602, MNX1, ENSG00000291048, ENSG00000254367, RNU6-682P, MIR4286, MIR1322, CTSB, MIR3926-1, MIR3926-2,
AP006248.6, MIR548V, ENSG00000254054, LOC124900256, LOC105379311, SLC18A1, GFRA2, DOK2, XPO7, PPP3CC, ENSG00000253560, RNU6-178P, TAGLN2P2, RBPMS, RBPMS-AS1, LOC124902062, RAB11FIP1, AP006545.3, LINC03042, POLB, ENSG00000253810, AC090186.1, AC064807.3, ENSG00000254687, TCEA1,
LYPLA1, RP1, RNU4-50P, LOC124900267, XRCC6P4, YTHDF3, ENSG00000270673, LINC00251, CSPP1, COPS5, AC021321.2, AC111149.2, PKIA-AS1, LOC124902076, LOC101927040, TPD52, RPS5P5, SLC10A5, ZFAND1, SNX16, LINC02235, CA13, ENSG00000258256, ENSG00000253525, CIBAR1,
CDH17, VIRMA, VIRMA-DT, INTS8, ENSG00000271349, POP1, RIDA, RNU6-748P, VPS13B, VPS13B-DT, POLR2K, ENSG00000253666, ANKRD46, ENSG00000253633, DCSTAMP, LINC03084, TRPS1-AS1, LINC00536, EIF3H, MTBP, MRPL13, AC108136.1, AC016405.2, CCAT2, AC103718.1,
GSDMC, PHF20L1, RPL32P20, MTND2P7, AC133634.1, PTK2, ENSG00000279786, ENSG00000253196, EXOSC4, ENSG00000290230, MIR6847, ZNF517, DOCK8, LOC124902108, PLPP6, SPATA6L, CDC37L1, CDC37L1-DT, PLGRKT, PDCD1LG2, ERMP1, LURAP1L-AS1, RNU6-319P, RPS6, ELAVL2,
IFT74, MIR873, GALT, ENSG00000258728, IL11RA, LOC730098, AL162231.2, ENSG00000261215, ENSG00000279489, RUSC2, TJP2, LOC100420790, LOC100133316, OSTF1, RFK, GCNT1, ENSG00000277320, VPS13A-AS1, FRMD3, IDNK, LOC101927575, ENSG00000288903, ENSG00000234460, CDK20, LOC124902204,
GADD45G, ENSG00000285907, ENSG00000229530, ENSG00000200570, PTPDC1, LOC158434, HSD17B3, MSANTD3, MRPL50, NIPSNAP3B, AL451140.1, MIR32, MIR3927, RN7SL57P, KIAA1958, SLC31A2, ENSG00000226604, CDK5RAP2, GSN, LOC102723324, MIR181A2HG, GAPVD1, NIBAN2, SH2D3C, CRAT,
GPR107, ENSG00000289226, ENSG00000236658, NUP214, AL358781.1, MED22, RPL7A, PPP1R26, NOTCH1, SNORA17A, ENSG00000281808, MT-TF, MT-RNR1, MT-ND3, MT-ND4, MT-TG, MT-TR, MT-ND4L, CD99P1, MIR6089, LINC03112, SHROOM2, TRAPPC2, RBBP7, SAT1-DT,
ENSG00000289472, TAB3, SYTL5, RNU7-7P, DDX3X, KDM6A, ENSG00000224701, CHST7, SLC9A7, WAS, PIM2, CLCN5, GSPT2, ENSG00000270497, RPSAP62, SMC1A, RIBC1, NBDY, ENSG00000230823, MIR223, ENSG00000226820, OPHN1, KIF4A, PDZD11, DLG3,
RPS4X, ENSG00000277577, ENSG00000291306, RLIM, COX7B, P2RY10, APOOL, MIR361, LOC124900498, TRMT2B, DRP2, HNRNPH2, TMSB15B, ENSG00000231728, MIR3978, RNA5SP512, LHFPL1, PLS3, SOWAHD, RPL39, FIRRE, RNA5SP514, ENSG00000235190, XRCC6P2, MTMR1,
RNA5SP525, TREX2, HAUS7, FLNA, G6PD, KDM5D, KDM5D-DT, LOC105377225, KLHL17, ATAD3A, SSU72, SSU72-AS1, MIB2, CDK11B, FO704657.1, AL139246.4, AL008733.1, MEGF6, TP73, LINC01345, ENSG00000233304, AL031848.2, CAMTA1, ENSG00000237436, RNU6-304P,
CENPS, CENPS-CORT, AL139424.1, DFFA, RNU6-1072P, RNU6-771P, TMEM51, EFHD2, DNAJC16, FBLIM1, ZBTB17, ARHGEF19-AS1, RN7SL304P, SH2D5, AL663074.1, RPS15AP6, NBPF3, ENSG00000285752, ENSG00000271428, ZNF436, ZNF436-AS1, ID3, FUCA1, IL22RA1, SYF2,
AL031432.4, STMN1, OSTCP2, SLC9A1, ENSG00000224311, AL353622.2, TRNAU1AP, ZCCHC17, LDC1P, TMEM39B, AL445248.1, S100PBP, YARS1, ENSG00000279179, ENSG00000233246, TFAP2E-AS1, PSMB2, AC117945.1, LOC124904023, MTF1, LINC01343, AL354702.2, RRAGC, RRAGC-DT, NDUFS5,
PPIE, COL9A2, ENSG00000213172, ZFP69, ENSG00000227538, GUCA2A, PPIH, SVBP, ENSG00000288955, ELOVL1, ENSG00000288772, SZT2, PTPRF, ST3GAL3, ENSG00000236200, RNU6-369P, RNF220, DYNLT4, BTBD19, ENSG00000290041, LINC01144, TESK2, ENSG00000288208, CCDC17, TMEM69,
KLHL27, PIK3R3, NENFP1, CYP4Z1, TAL1, STIL, CMPK1, RPL21P25, CDKN2C, ENSG00000290102, AL162430.2, NRDC, TXNDC12, ORC1, PRPF38A, TUT4, COA7, ENSG00000233664, ZYG11B, SCP2, LOC100652967, MAGOH, MAGOH-DT, NDC1, YIPF1,
ENSG00000225632, PARS2, ENSG00000237453, AL603840.1, MYSM1, AL136985.2, FGGY, HSD52, PATJ, USP1, AL162400.2, CACHD1, LEPR, LEPROT, MIER1, SERBP1, LINC03102, NEGR1, TYW3, ENSG00000224493, SNORD45A, ENSG00000233099, IFI44L, TTLL7-IT1, CTBS,
ENSG00000284882, SSX2IP, MIR4423, CCN1, MIR7856, CLCA4-AS1, LOC100421468, LOC100421465, LINC01140, ENSG00000230053, PKN2, KYAT3, RBMXL1, ENSG00000238081, ENSG00000228175, ENSG00000287372, BRDT, RNU4-59P, RPL5, SNORD21, TMED5, CCDC18, DNTTIP2, GCLM, MTATP6P13,
MTCO3P21, MTND3P21, ENSG00000250890, ABCD3, AC118469.2, F3, ENSG00000288736, AC093117.1, CNN3, ENSG00000235501, ALG14, DPYD, LINC01776, RNU4-75P, AGL, MIR553, AC099670.3, ENSG00000233359, AL355306.2, MIR7852, ENSG00000226822, HENMT1, FNDC7, TAF13, PSRC1,
PSMA5, ATXN7L2, GNAT2, GSTM3, AL450468.2, MRPL53P1, AL603832.1, ENSG00000261595, MAGI3, SIKE1, TSPAN2, RNU6-817P, AL390066.2, MIR320B1, PTGFRN, AL157904.1, RNA5SP55, NBPF8, SRGAP2C, RUMY2, AC239800.2, AC246680.1, H3-7, POLR3GL, ANKRD34A,
LOC128071544, GPHRB, NBPF11, RNVU1-22, H2AC20, H2BC21, H2AC21, SV2A, PLEKHO1, ECM1, MLLT11, TIPE2, PIP5K1A, ZNF687, ZNF687-AS1, PI4KB, AL391069.3, RFX5, RFX5-AS1, MRPL9, OAZ3, LINGO4, AL450992.2, SNAPIN, RAB13,
ENSG00000285641, RPS27, TPM3, EFNA1, TRIM46, KRTCAP2, MUC1, MTX1LP, RUSC1-AS1, POU5F1P4, DAP3, YY1AP1, KHDC4, TMEM79, SMG5, MEF2D, GPATCH4, RN7SL612P, CYCSP52, ENSG00000233712, CD1B, OR10R3P, PYHIN1, PIGM, DCAF8-DT,
SLAMF6, SLAMF7, LY9, CD244, PFDN2, NIT1, PPOX, ENSG00000290115, SDHC, FCGR3A, RN7SL466P, DDR2, HSD17B7, RGS5-AS1, LOC124904671, LRRC52-AS1, RPS13P1, TMCO1, ENSG00000224358, ENSG00000203307, ENSG00000234142, POU2F1, ENSG00000272205, CREG1, ENSG00000250762,
TBX19, FIRRM, METTL18, MRPS10P1, ENSG00000224896, RNU6-157P, FASLG, AL022310.1, RC3H1-DT, LOC105371622, CRYZL2P, RALGPS2, TDRD5, ENSG00000235060, ENSG00000230124, NMNAT2, ARPC5, AL590422.1, LOC100129573, EDEM3, NIBAN1, ENSG00000279401, PDC, LINC01036, ENSG00000238108,
AL136987.1, RO60, UCHL5, MIR1278, ENSG00000227240, AL357793.1, LOC105371672, LOC124904478, ACTG1P25, ENSG00000291234, TMEM183A, NPM1P40, ENSG00000288925, PRELP, LAX1, LOC105371689, ENSG00000226330, TMCC2, CDK18, NUCKS1, SLC41A1, ENSG00000286619, RUMY1, SRGAP2, ENSG00000279946,
PFKFB2, YOD1, ENSG00000237074, RD3, AC105275.1, PPP2R5A, ATF3, NSL1, TATDN3, PROX1-AS1, ENSG00000229016, RNU6-403P, AIDA, AC138393.3, SEPTIN7P13, RN7SKP49, LOC101927143, MIR4742, TMEM63A, ITPKB-IT1, CTSBP1, ZNF678, MIR6742, LOC124900442, ABCB10,
EXOC8, RNU5A-5P, AL160408.5, ENSG00000258082, TOMM20, ENSG00000230026, LOC124904559, ERO1B, AL359921.2, ENSG00000289628, RNU5F-8P, EXO1, ENSG00000288723, PLD5, CEP170, AL590483.4, ENSG00000289439, HNRNPU, RPL7AP82, RNA5SP82, NLRP3, ENSG00000196242, OR14A2, PGBD2, TUBB8,
IDI2-AS1, AL513304.1, ENSG00000278419, ENSG00000289882, AL450322.1, ENSG00000228291, LOC105376380, ENSG00000232807, RBM17, LOC107984202, AL138773.1, SFTA1P, ENSG00000230322, CAMK1D, ENSG00000203414, OLAH, MINDY3, ST8SIA6-AS1, HACD1, ARL5B, NEBL, MIR1915HG, AL358780.1, RNU6-1141P, DNAJC1,
RN7SKP241, ENKUR, PDSS1, SELENOOLP, ENSG00000279212, HSPA8P3, SVIL-AS1, MTPAP, NIFKP1, LOC124906892, HMGB1P7, ENSG00000234811, AL121748.1, ENSG00000226412, RPL37P18, ENSG00000213724, CUL2, ENSG00000224920, AL117339.4, SEPTIN7P9, ZNF33B, LOC105378268, SNORD3J, ENSG00000237590, ENSG00000289299,
RPS6P14, TMEM273, AL117341.1, ENSG00000270192, UBE2D1, RN7SKP196, EGR2, NRBF2, JMJD1C, ENSG00000224412, AC022387.2, LRRTM3, ENSG00000237141, MYPN, ENSG00000234102, HNRNPH3, RPL26P29, DDX50, DDX21, VPS26A, TACR2, TYSND1, ENSG00000230526, MICU1, ECD,
FAM149B1, MRPS16, ENSG00000227540, PPP3CB, PPP3CB-AS1, SYNPO2L, NDST2, ENSG00000224195, C10orf55, AP3M1, ENSG00000226253, ZNF503-AS1, AC010163.1, PLAC9, CCSER2, ENSG00000278333, ADIRF, NUTM2A-AS1, LINC00863, CH25H, SLC16A12-AS1, PANK1, KIF20B, AL157400.3, RPP30,
LOC124902479, IDE, PLCE1, ALDH18A1, AL365273.1, ZNF518A, AC021037.1, C10orf62, ZFYVE27, GOT1, GOT1-DT, ENSG00000260475, ENSG00000232230, SEC31B, SLF2, LINC01514, POLL, DPCD, AC010789.2, NPM3, GBF1, SUFU, TRIM8, TAF5, LOC102724351,
ITPRIP, BBIP1, SHOC2, ACSL5, TRUB1, RNU6-1090P, EIF3A, MIR4681, MCMBP, SEC23IP, LINC02930, AC010998.2, AC063960.1, FAM53B, PTPRE, LINC01163, ENSG00000226900, ENSG00000224758, TUBGCP2, ECHS1, POLR2L, TSPAN4, IFITM10, CTSD, TSSC4,
PHLDA2, ENSG00000255232, ENSG00000290653, TRIM6-TRIM34, OR56B1, OR56B2, TAF10, TPP1, AC091564.6, OR6A2, LOC283299, ENSG00000255159, AC132192.1, ZNF143-AS1, SBF2, RNF141, IRAG1-AS1, CTR9, MIR6124, RASSF10, ENSG00000254670, ENSG00000255018, LINC02683, PDE3B, AC087379.2,
NCR3LG1, AC124798.2, HPS5, GTF2H1, ENSG00000254966, ANO3, MIR8087, KIF18A, LINC02742, PAX6, PRRG4, LINC02721, COMMD9, RAG1, TRAF6, ENSG00000280331, HNRNPKP3, RN7SKP287, HSD17B12, ALKBH3-AS1, AC087521.3, C11orf96, RPL34P22, CRY2, PEX16,
RNU5E-10P, AGBL2, FNBP4, NUP160, MIR130A, YPEL4, OR1S1, ENSG00000280010, FAM111A-DT, LOC100422399, LOC102723575, LINC02739, TCN1, MS4A7, MS4A14, MS4A5, PRPF19, ENSG00000279549, VPS37C, LRRC10B, MIR4488, BEST1, B3GAT3, SLC3A2, SNHG1,
PLAAT4, ENSG00000270269, MARK2, RNU6-1306P, FKBP2, LOC114841035, ENSG00000289058, RASGRP2, EHD1, MAJIN, ARL2, ARL2-SNX15, SAC3D1, MRPL49, FAU, EHBP1L1, ENSG00000289339, ENSG00000290026, RN7SL309P, FIBP, RBM14, RBM14-RBM4, ENSG00000179038, RPS6KB2, CORO1B,
AIP, CABP2, NDUFV1, NDUFV1-DT, TCIRG1, LTO1, FGF19, AP003498.2, RNF121, TOMT, RNU6-672P, FCHSD2, ENSG00000289625, FAM168A, COA4, POLD3, ENSG00000227615, RNU6-216P, NPM1P50, ENSG00000284722, MIR326, RPS3, AP001922.2, DGAT2, DGAT2-DT,
PAK1, RSF1, INTS4, USP35, KCTD21, NARS2, MIR4300HG, ENSG00000269939, ENSG00000254699, ME3, AP000648.9, MIR4490, AP002383.2, CWC15, ENSG00000270689, AP000779.1, JRKL, PGR, ENSG00000282728, YAP1, MMP12, CWF19L2, CUL5, NPAT, POGLUT3,
ENSG00000270423, ENSG00000290078, LAYN, RN7SKP273, PPP2R1B, CFAP68, FDXACB1, ENSG00000258529, IL18, BCO2, NCAM1, ZW10, ZBTB16, ENSG00000289230, AP000997.3, ENSG00000254851, PAFAH1B2, ENSG00000254678, RNF214, FXYD6-AS1, TMPRSS13, TMPRSS4, CD3D, DDX6, BCL9L,
RPS25, TRAPPC4, ENSG00000283704, TLCD5, ARHGEF12, TRPC6P5, MIR100, LOC124900305, SIAE, ENSG00000255045, PKNOX2, PKNOX2-DT, STT3A, HYLS1, CDON, LOC105369591, ENSG00000289398, ETS1-AS1, TP53AIP1, RNU6-874P, APLP2, ST14, ZBTB44-DT, ACAD8, THYN1,
KDM5A, CCDC77, RNU4ATAC16P, ENSG00000271500, RPS4XP14, TEX52, FOXM1, RHNO1, TEAD4, TSPAN9-IT1, TNFRSF1A, VAMP1, ZNF384, ENSG00000289303, USP5, RPL13P5, PHB2, LPCAT3, CD163L1, CLEC2A, CLEC12A, CLEC9A, ENSG00000256803, OLR1, KLRD1,
MAGOHB, RPL23AP66, GPR19, AC008115.1, GPRC5A, HEBP1, HTR7P1, AC023790.2, PLBD1-AS1, MGST1, LDHB, ENSG00000285854, ETNK1, ETNK1-DT, LMNTD1, ENSG00000255968, RNA5SP354, ENSG00000256640, ITPR2, MED21, MRPS35, ENSG00000256377, ENSG00000256176, SINHCAF, ENSG00000233381,
ETFBKMT, LOC100420981, AC087311.2, PDZRN4, ENSG00000257674, MIR7851, LOC400026, PUS7L, IRAK4, TWF1, AC025030.2, PLEKHA8P1, AC009464.1, AC025031.4, PCED1B, AMIGO2, AC008083.3, ENSG00000257906, RPAP3, ENSG00000257433, AC004466.3, ATP6V1FP2, ENSG00000269514, KANSL2, CCNT1,
ARF3, ENSG00000272822, TUBA1A, PRPF40B, AQP2, CERS5, FAM186A, ENSG00000271018, LETMD1, POU6F1, AC068987.3, KRT73-AS1, TNS2, SPRYD3, ITGB7, AAAS, PRR13, ENSG00000257379, HNRNPA1, AC079310.1, TESPA1, NEUROD4, GDF11, PYM1, AC034102.8,
NABP2, STAT2, SPRYD4, RBMS2, NACA, HSD17B6, PRIM1, AC026120.3, R3HDM2, GLI1, LOC124902947, ARHGAP9, ENSG00000257146, ENSG00000258184, TAFA2, PPM1H, ENSG00000255583, RXYLT1-AS1, KICS2, ENSG00000243024, XPOT, TBC1D30, ENSG00000288591, RNU6ATAC42P, AC026124.1,
ENSG00000225422, RAB11AP2, LINC01479, IFNG-AS1, IFNG, IL26, NUP107, LOC100507250, ENSG00000256678, AC025257.1, PHLDA1, ENSG00000257839, ZDHHC17, AC079030.1, ENSG00000257191, ENSG00000257894, PPP1R12A-AS1, ENSG00000258179, RLIG1, DUSP6, GALNT4, ENSG00000270344, ATP2B1, ATP2B1-AS1, ENSG00000257725,
LUM, ENSG00000258224, AC138123.1, LOC100287148, VEZT, FGD6, HAL, ENSG00000257878, AC007513.1, CFAP54, AC007656.4, MIR1251, ENSG00000275971, RNU4-41P, AC010205.1, WASHC3, ENSG00000257415, TXNRD1-AS1, CHST11, C12orf75, ENSG00000257773, RFX4, AC079385.2, RNA5SP371, AC007637.1,
FAM222A, ANAPC7, RNA5SP373, TMEM116, RPL6, PTPN11, OAS2, ENSG00000258159, AC079384.1, MAP1LC3B2, AC125603.1, FBXW8, NOS1, AC131159.2, LINC00934, PXN-AS1, COX6A1, ENSG00000111780, POP5, ENSG00000256742, ORAI1, AC069503.1, VPS33A, ENSG00000256861, ENSG00000289831,
KMT5A, AC145423.3, AC068790.3, ENSG00000255965, MIR5188, DHX37, LINC00507, LINC02368, ENSG00000256630, ENSG00000279993, AC137590.2, EP400P1, CHFR, ENSG00000236617, RNU4-9P, ENSG00000205822, RNF6, AL138966.2, ENSG00000218198, ENSG00000229609, LINC00543, ENSG00000122043, LINC00427, UBE2L5, PDS5B,
ENSG00000230300, ENSG00000288767, LINC00457, PROSER1, NHLRC3, ENSG00000230710, RLIMP1, SLC25A15, ENSG00000280060, ENSG00000289852, SIAH3, RN7SL288P, LRRC63, ENSG00000205105, ESD, SUCLA2, NUDT15, MED4, PPP1R26P1, SETDB2, KPNA3, AL136301.1, TRIM13, MIR3613, AL158195.1,
RNASEH2B, GUCY1B2, C13orf42, RNU6-65P, WDFY2, ATP7B, NEK3, MRPS31P5, VPS36, ENSG00000250299, ENSG00000273784, SUGT1, ENSG00000288765, RNA5SP30, AL158038.1, AL160254.1, AL139230.1, LOC124903183, CLN5, ENSG00000283208, EDNRB, OBI1, AL136442.1, SLITRK1, MIR92A1,
MIR20A, MIR18A, MIR19A, MIR19B1, MIR17, ENSG00000232849, MBNL2, AL442067.1, IPO5, FARP1, ENSG00000218502, GPR183, ENSG00000290577, TM9SF2, ENSG00000203441, MIR2681, MIR4705, TPP2, ENSG00000275502, AL138701.2, TNFSF13B, AL161431.1, AL355810.1, AL355974.2, CARS2,
SOX1, PROZ, LINC00452, UPF3A, TEP1, PIP4P1, EGILA, RNASE6, TRAV12-2, TRAV18, TRAJ42, TRAJ26, TRAJ25, TRAJ24, TRAJ23, TRAJ8, TRAJ7, ABHD4, AC243965.2, ENSG00000237054, ENSG00000258457, BCL2L2, DHRS2, RNF31, PSME2,
CHMP4A, ENSG00000254692, MDP1, ENSG00000260669, NFATC4, CBLN3, GZMH, NOVA1, RNU11-5P, AL133372.2, G2E3, STRN3, RALGAPA1, MBIP, AL132857.1, RNU6-886P, SEC23A, SEC23A-AS1, GEMIN2, PNN, PNN-AS1, ENSG00000286464, ENSG00000259019, FSCB, LOC105370473,
ENSG00000258998, PRPF39, RPL32P29, RPS29, KLHDC1, RN7SKP193, AL118556.1, LOC105370489, NIN, AL133485.3, GNPNAT1, GNPNAT1-DT, AL352979.2, LINC02331, CDKN3, MAPK1IP1L, RPL21P6, PSMA3, ENSG00000258650, DAAM1, LRRC9, AL133299.1, PPM1A, SIX6, SIX1,
MNAT1, TRMT5, ENSG00000258989, PRKCH-AS2, HIF1A-AS3, LOC124903437, SGPP1, ENSG00000270912, GPHN, AL359232.1, ATP6V1D, EIF2S1, ZFYVE1, PSEN1, ENSG00000133961, AC005280.2, ENSG00000285006, RIOX1, PNMA1, MIR4505, LIN52, AC013451.2, ENSG00000222604, RNU4ATAC14P, FOS,
TGFB3, ENSG00000289347, AL355095.1, AL049775.2, FLRT2-AS1, ENSG00000258826, AL162171.1, FOXN3, AL137230.1, ENSG00000258544, PSMC1, NRDE2, TRIP11, LGMN, LINC02833, LINC02287, BTBD7, AL390254.1, TCL1B, RPL3P4, ENSG00000234648, CCNK, WDR25, ENSG00000289278, LINC02285,
LOC124903386, AL359682.1, ENSG00000258404, RCOR1, ENSG00000270705, AL161669.3, RPSAP5, LOC124900347, AL132712.1, LINC02280, IGHV1-3, IGHV1-18, IGHV1-45, IGHV4-55, ENSG00000259337, ENSG00000290368, ENSG00000260159, KLF13, CHRM5, TUBAP11, ENSG00000270304, SPRED1, LOC105370781, ENSG00000259269, ENSG00000279409,
ENSG00000259405, AC073657.1, CDAN1, ENSG00000246283, TTBK2, PDIA3, CATSPER2P1, SERF2, ENSG00000262560, SERINC4, HYPK, FRMD5, GOLM2, ENSG00000289277, CTDSPL2, EIF3J, SORD, AC051619.4, MIR147B, AC022467.1, FBN1, FBN1-DT, SHC4, MIR4716, ENSG00000244879,
ENSG00000279665, ENSG00000273674, MIR4713HG, AC073964.1, ENSG00000259296, ENSG00000259632, MAPK6, LEO1, ENSG00000289025, AC023906.2, AC023906.3, GNB5, CCPG1, DNAAF4, DNAAF4-CCPG1, NEDD4, LIPC-AS1, CCNB2, MIR2116, ANXA2, ENSG00000259513, GOLGA2P11, TLN2, AC103740.2, USP3,
SPG21, HACD3, AC011939.2, MAP2K1, C15orf61, IQCH-AS1, MAP2K5-DT, SKOR1, CLN6, ENSG00000260007, ENSG00000273851, AC009269.3, ENSG00000235420, HEXA, HEXA-AS1, ENSG00000260729, ADPGK, ADPGK-AS1, CD276, STOML1, UBL7, UBL7-DT, CSK, SCAMP5, SIN3A,
AC105137.2, IMP3, AC105020.6, AC027243.2, ENSG00000259565, DNAJA4, ENSG00000259562, SKIC8, AC090607.5, MORF4L1, ENSG00000277782, IL16, EFL1, ALPK3, AKAP13, MIR7706, DET1, ENSG00000173867, MFGE8, FANCI, RHCG, KIF7, PLIN1, ZNF710, PRC1,
AC123784.1, AC091544.7, MIR3175, ENSG00000289017, RPL26P5, ENSG00000289464, MIR1469, LRRC28, MEF2A, ADAMTS17, ENSG00000259430, LINC02348, ENSG00000230428, UBE2I, UNKL-AS1, PERCC1, AL031722.1, RPS2, ENSG00000255198, ENSG00000255513, SNORA78, AC005606.1, ZNF598, MLST8, ECI1,
RNPS1, ENSG00000260778, ELOB, AC092117.1, AC004233.1, AC004233.2, LOC124900372, ENSG00000228146, NAA60, NLRC3, SLX4, CORO7-PAM16, CORO7, MGRN1, NUDT16L1, UBN1, RN7SL743P, ABAT, CARHSP1-DT, AC007014.1, AC009134.1, AC003009.1, AC130650.2, AC136443.3, MIR3179-1,
RPS15A, ENSG00000291073, UQCRC2, AC092119.2, ENSG00000260395, ENSG00000261723, LCMT1-AS2, SGF29, AC020765.2, SPN, KIF22, PAGR1, LOC112694756, TBX6, AC012645.2, TBC1D10B, ZNF764, ZNF688, AC002310.2, RNF40, CFAP119, SETD1A, AC135048.3, BCKDK, ENSG00000259856,
DNAJA2, DNAJA2-DT, RPL34P29, ENSG00000279427, ENSG00000234337, CHD9NB, AC007496.2, AC018553.2, AC106738.1, ENSG00000259725, RPL31P56, LOC105371279, MT1JP, NLRC5, RSPRY1, PSME3IP1, COQ9, KATNB1, CFAP20, ENSG00000260927, CES4A, ENSG00000261884, PSMB10, DPEP2, DPEP2NB,
ZFP90, RNU7-42P, VPS4A, NQO1-AS1, NQO1, NQO1-DT, PDXDC2P-NPIPB14P, PDXDC2P, ENSG00000290709, DDX19B, RPS27P26, COG4, SF3B3, ENSG00000260156, VAC14-AS1, RNU6-1061P, ENSG00000260664, AC004943.1, HCCAT5, ENSG00000262583, ENSG00000166848, CNTNAP4, AC010528.2, ENSG00000287694, VN2R10P,
ADAMTS18, AC025284.1, ENSG00000278862, NUDT7, AC079414.3, AC027279.1, MAF, MPHOSPH6, ENSG00000261029, ENSG00000260932, AC040169.3, ADAD2-AS1, CRISPLD2, ENSG00000268804, LINC01082, C16orf95, C16orf95-DT, RNF166, ZNF778-DT, ANKRD11, ANKRD11-AS2, AC092120.1, RNU6-430P, CENPBD1P, AFG3L1P,
YWHAE, CRK, MYO1C, RILP, MIR22, ENSG00000262445, MIR212, MIR132, LOC101927839, CLUH, AC005696.1, RAP1GAP2, RAP1GAP2-AS1, HASPIN, NCBP3, SPNS3, ENSG00000261863, ARRB2, VMO1, ENSG00000280254, PLD2, MINK1, ENO3, DERL2, MIS12,
SMIM48, LOC339166, ENSG00000285471, MED31, C17orf100, RNASEK-C17orf49, ACADVL, ELP5, CTDNEP1, ACAP1, ZBTB4, ENSG00000181222, MPDU1, MPDU1-AS1, FXR2, ENSG00000275011, HES7, VAMP2, MIR4521, TVP23C, TVP23C-CDRT4, ZNF624, AC098850.2, USP32P1, ENSG00000290979,
COPS3, ENSG00000274836, SREBF1, ENSG00000280198, DRG2, MYO15A, ENSG00000290659, ENSG00000154874, ENSG00000291090, RPS2P46, KCNJ12, RPS16P8, AC061975.7, TMEM97, SPAG5, ENSG00000227543, TLCD1, AC010761.6, TRAF4, AC010761.2, AC010761.4, AC024267.5, SEZ6, ENSG00000264031, CORO6
